Organism: Homo sapiens
Source: miEAA, GO Annotations indirect mature

microRNAs (442):
hsa-let-7a-2-3p, hsa-let-7a-3p, hsa-let-7b-3p, hsa-let-7c-3p, hsa-let-7f-1-3p, hsa-let-7f-2-3p, hsa-let-7g-3p, hsa-miR-1-3p, hsa-miR-100-5p, hsa-miR-101-3p, hsa-miR-103a-3p, hsa-miR-106a-5p, hsa-miR-106b-5p, hsa-miR-10b-5p, hsa-miR-1180-3p, hsa-miR-1183, hsa-miR-1185-1-3p, hsa-miR-1185-2-3p, hsa-miR-1200, hsa-miR-1207-5p, hsa-miR-1227-3p, hsa-miR-122b-5p, hsa-miR-124-3p, hsa-miR-1250-3p, hsa-miR-1252-3p,
hsa-miR-1256, hsa-miR-125a-5p, hsa-miR-126-5p, hsa-miR-127-5p, hsa-miR-1272, hsa-miR-1273h-5p, hsa-miR-1277-5p, hsa-miR-1278, hsa-miR-1285-3p, hsa-miR-1287-3p, hsa-miR-1301-3p, hsa-miR-1305, hsa-miR-130a-3p, hsa-miR-130b-3p, hsa-miR-130b-5p, hsa-miR-132-3p, hsa-miR-1322, hsa-miR-133b, hsa-miR-138-5p, hsa-miR-139-3p, hsa-miR-140-5p, hsa-miR-144-3p, hsa-miR-145-5p, hsa-miR-146a-5p, hsa-miR-1470,
hsa-miR-148a-3p, hsa-miR-148b-3p, hsa-miR-149-3p, hsa-miR-149-5p, hsa-miR-150-5p, hsa-miR-153-5p, hsa-miR-1537-5p, hsa-miR-154-3p, hsa-miR-155-5p, hsa-miR-16-1-3p, hsa-miR-17-3p, hsa-miR-17-5p, hsa-miR-181a-5p, hsa-miR-182-5p, hsa-miR-183-5p, hsa-miR-185-3p, hsa-miR-186-3p, hsa-miR-18a-5p, hsa-miR-190a-3p, hsa-miR-191-5p, hsa-miR-1915-3p, hsa-miR-192-3p, hsa-miR-192-5p, hsa-miR-193b-3p, hsa-miR-194-3p,
hsa-miR-19a-3p, hsa-miR-19b-3p, hsa-miR-200c-3p, hsa-miR-203a-3p, hsa-miR-203b-3p, hsa-miR-204-5p, hsa-miR-20a-5p, hsa-miR-20b-5p, hsa-miR-21-5p, hsa-miR-210-3p, hsa-miR-211-5p, hsa-miR-215-5p, hsa-miR-216a-5p, hsa-miR-216b-5p, hsa-miR-222-3p, hsa-miR-222-5p, hsa-miR-223-3p, hsa-miR-223-5p, hsa-miR-2277-5p, hsa-miR-23b-3p, hsa-miR-24-3p, hsa-miR-26b-5p, hsa-miR-2861, hsa-miR-296-3p, hsa-miR-297,
hsa-miR-29a-3p, hsa-miR-301a-3p, hsa-miR-301b-3p, hsa-miR-30a-3p, hsa-miR-30a-5p, hsa-miR-30b-3p, hsa-miR-31-3p, hsa-miR-31-5p, hsa-miR-3121-3p, hsa-miR-3121-5p, hsa-miR-3145-5p, hsa-miR-3148, hsa-miR-3149, hsa-miR-3161, hsa-miR-3163, hsa-miR-3174, hsa-miR-3175, hsa-miR-3183, hsa-miR-3184-3p, hsa-miR-3187-5p, hsa-miR-3194-3p, hsa-miR-32-3p, hsa-miR-326, hsa-miR-330-5p, hsa-miR-335-3p,
hsa-miR-335-5p, hsa-miR-342-3p, hsa-miR-342-5p, hsa-miR-34a-5p, hsa-miR-3606-3p, hsa-miR-3606-5p, hsa-miR-361-5p, hsa-miR-3615, hsa-miR-3646, hsa-miR-3650, hsa-miR-365a-3p, hsa-miR-365b-3p, hsa-miR-3664-5p, hsa-miR-3666, hsa-miR-3667-3p, hsa-miR-3671, hsa-miR-3677-5p, hsa-miR-3685, hsa-miR-3689a-3p, hsa-miR-3689b-3p, hsa-miR-3689c, hsa-miR-371a-5p, hsa-miR-371b-5p, hsa-miR-372-5p, hsa-miR-373-5p,
hsa-miR-374a-3p, hsa-miR-374a-5p, hsa-miR-374b-5p, hsa-miR-374c-3p, hsa-miR-377-3p, hsa-miR-378a-3p, hsa-miR-378g, hsa-miR-384, hsa-miR-3924, hsa-miR-3928-5p, hsa-miR-3929, hsa-miR-3942-5p, hsa-miR-3974, hsa-miR-410-3p, hsa-miR-4252, hsa-miR-4264, hsa-miR-4282, hsa-miR-4286, hsa-miR-4289, hsa-miR-4295, hsa-miR-4307, hsa-miR-4315, hsa-miR-4323, hsa-miR-4324, hsa-miR-4328,
hsa-miR-4329, hsa-miR-4423-5p, hsa-miR-4434, hsa-miR-4435, hsa-miR-4443, hsa-miR-4455, hsa-miR-4464, hsa-miR-4469, hsa-miR-4470, hsa-miR-4473, hsa-miR-4478, hsa-miR-4479, hsa-miR-4484, hsa-miR-4486, hsa-miR-449b-3p, hsa-miR-4501, hsa-miR-450a-5p, hsa-miR-4514, hsa-miR-4516, hsa-miR-4524a-3p, hsa-miR-4524b-3p, hsa-miR-4525, hsa-miR-4528, hsa-miR-4531, hsa-miR-4537,
hsa-miR-454-3p, hsa-miR-4540, hsa-miR-4635, hsa-miR-4639-3p, hsa-miR-4640-3p, hsa-miR-4642, hsa-miR-4649-5p, hsa-miR-4651, hsa-miR-4656, hsa-miR-4662a-5p, hsa-miR-4664-3p, hsa-miR-4664-5p, hsa-miR-4667-3p, hsa-miR-4668-3p, hsa-miR-4671-3p, hsa-miR-4692, hsa-miR-4693-5p, hsa-miR-4694-3p, hsa-miR-4700-3p, hsa-miR-4703-5p, hsa-miR-4713-3p, hsa-miR-4714-5p, hsa-miR-4718, hsa-miR-4720-5p, hsa-miR-4723-3p,
hsa-miR-4723-5p, hsa-miR-4728-3p, hsa-miR-4728-5p, hsa-miR-4729, hsa-miR-4735-5p, hsa-miR-4742-3p, hsa-miR-4748, hsa-miR-4753-3p, hsa-miR-4755-5p, hsa-miR-4756-3p, hsa-miR-4762-3p, hsa-miR-4763-3p, hsa-miR-4768-3p, hsa-miR-4775, hsa-miR-4777-5p, hsa-miR-4789-5p, hsa-miR-4790-5p, hsa-miR-4795-3p, hsa-miR-4796-3p, hsa-miR-4796-5p, hsa-miR-4797-3p, hsa-miR-4799-3p, hsa-miR-485-3p, hsa-miR-487a-3p, hsa-miR-488-3p,
hsa-miR-489-3p, hsa-miR-493-3p, hsa-miR-493-5p, hsa-miR-4999-5p, hsa-miR-5002-5p, hsa-miR-5006-3p, hsa-miR-5009-3p, hsa-miR-500a-5p, hsa-miR-500b-3p, hsa-miR-501-5p, hsa-miR-5010-5p, hsa-miR-5011-5p, hsa-miR-506-3p, hsa-miR-508-5p, hsa-miR-5087, hsa-miR-5088-3p, hsa-miR-5094, hsa-miR-510-3p, hsa-miR-511-3p, hsa-miR-513a-3p, hsa-miR-513c-3p, hsa-miR-514a-5p, hsa-miR-5189-5p, hsa-miR-518d-5p, hsa-miR-518e-5p,
hsa-miR-518f-5p, hsa-miR-5193, hsa-miR-519a-5p, hsa-miR-519b-5p, hsa-miR-519c-5p, hsa-miR-519d-3p, hsa-miR-520c-5p, hsa-miR-520e-3p, hsa-miR-521, hsa-miR-522-5p, hsa-miR-523-5p, hsa-miR-526a-5p, hsa-miR-526b-3p, hsa-miR-526b-5p, hsa-miR-539-3p, hsa-miR-541-3p, hsa-miR-542-3p, hsa-miR-544b, hsa-miR-545-5p, hsa-miR-548a-3p, hsa-miR-548aa, hsa-miR-548ac, hsa-miR-548ae-3p, hsa-miR-548ah-3p, hsa-miR-548aj-3p,
hsa-miR-548am-3p, hsa-miR-548ap-3p, hsa-miR-548aq-3p, hsa-miR-548ar-3p, hsa-miR-548as-3p, hsa-miR-548at-3p, hsa-miR-548av-3p, hsa-miR-548ay-3p, hsa-miR-548az-3p, hsa-miR-548az-5p, hsa-miR-548bb-3p, hsa-miR-548d-3p, hsa-miR-548e-3p, hsa-miR-548f-3p, hsa-miR-548g-3p, hsa-miR-548h-3p, hsa-miR-548j-3p, hsa-miR-548t-3p, hsa-miR-548t-5p, hsa-miR-548u, hsa-miR-548x-3p, hsa-miR-548z, hsa-miR-555, hsa-miR-5571-3p, hsa-miR-5580-3p,
hsa-miR-5580-5p, hsa-miR-5585-3p, hsa-miR-5588-5p, hsa-miR-567, hsa-miR-5683, hsa-miR-5693, hsa-miR-5696, hsa-miR-5698, hsa-miR-5703, hsa-miR-574-5p, hsa-miR-578, hsa-miR-579-3p, hsa-miR-590-3p, hsa-miR-596, hsa-miR-599, hsa-miR-603, hsa-miR-605-5p, hsa-miR-607, hsa-miR-608, hsa-miR-6083, hsa-miR-6089, hsa-miR-612, hsa-miR-6126, hsa-miR-615-3p, hsa-miR-616-5p,
hsa-miR-623, hsa-miR-627-5p, hsa-miR-629-5p, hsa-miR-637, hsa-miR-6499-3p, hsa-miR-6507-3p, hsa-miR-6508-5p, hsa-miR-6515-5p, hsa-miR-653-5p, hsa-miR-654-5p, hsa-miR-656-3p, hsa-miR-656-5p, hsa-miR-660-3p, hsa-miR-664b-3p, hsa-miR-665, hsa-miR-6728-3p, hsa-miR-6729-5p, hsa-miR-6732-5p, hsa-miR-6734-3p, hsa-miR-6737-5p, hsa-miR-6742-5p, hsa-miR-6747-5p, hsa-miR-675-3p, hsa-miR-6756-5p, hsa-miR-6764-5p,
hsa-miR-6766-5p, hsa-miR-6768-3p, hsa-miR-6769b-3p, hsa-miR-6779-5p, hsa-miR-6780a-5p, hsa-miR-6782-5p, hsa-miR-6785-5p, hsa-miR-6795-5p, hsa-miR-6796-3p, hsa-miR-6798-3p, hsa-miR-6799-5p, hsa-miR-6806-3p, hsa-miR-6808-5p, hsa-miR-6812-3p, hsa-miR-6812-5p, hsa-miR-6817-3p, hsa-miR-6819-5p, hsa-miR-6823-5p, hsa-miR-6825-5p, hsa-miR-6834-3p, hsa-miR-6835-5p, hsa-miR-6838-3p, hsa-miR-6846-5p, hsa-miR-6848-5p, hsa-miR-6860,
hsa-miR-6863, hsa-miR-6864-5p, hsa-miR-6866-5p, hsa-miR-6867-5p, hsa-miR-6868-3p, hsa-miR-6870-3p, hsa-miR-6870-5p, hsa-miR-6871-5p, hsa-miR-6873-3p, hsa-miR-6879-3p, hsa-miR-6881-5p, hsa-miR-6882-5p, hsa-miR-6883-3p, hsa-miR-6883-5p, hsa-miR-6886-5p, hsa-miR-6887-5p, hsa-miR-6889-5p, hsa-miR-6893-5p, hsa-miR-7-5p, hsa-miR-7106-5p, hsa-miR-7110-3p, hsa-miR-7111-3p, hsa-miR-7111-5p, hsa-miR-7155-5p, hsa-miR-7158-3p,
hsa-miR-7161-3p, hsa-miR-7161-5p, hsa-miR-7855-5p, hsa-miR-7975, hsa-miR-8067, hsa-miR-8070, hsa-miR-8087, hsa-miR-8485, hsa-miR-877-3p, hsa-miR-877-5p, hsa-miR-885-3p, hsa-miR-921, hsa-miR-924, hsa-miR-93-5p, hsa-miR-940, hsa-miR-95-5p, hsa-miR-98-3p

microRNA set: histone acetyltransferase binding (GO:0035035)
